Organism: Homo sapiens
Source: ChEA3 tissue library, lymphatic
Content: genes co-expressed with the factor in samples of this tissue

Co-expressed genes (300):
ZNF724, CEP97, AQR, BLM, AFG2A, USP37, KDM5A, SBNO1, N4BP2, RBL1, TRAF6, SUV39H2, ARID2, NFXL1, FBXO5, STIL, PDS5B, VPS4B, XRN1, KIF18A, KNL1, NSD1, NEK1, ATAD5, USP38,
BRCA2, TRDMT1, ZNF2, G3BP1, CKAP2L, LNPEP, SENP1, PIK3CG, PIK3R4, CCDC134, MCM10, ZBTB33, SAMTOR, DBR1, LZIC, TAF1B, ZIK1, POLH, GSTCD, SP4, ARMC8, ARPP19, LATS1, RNF34, RFWD3,
CHAF1B, ZNF557, ZSCAN2, BRIP1, CPAP, C5orf22, RP2, TMEM184C, UBXN2B, EYA3, RAB3IP, TIPIN, TTF2, TBCCD1, FIP1L1, RHBDD1, MORC3, TGS1, RPAP3, ZNF230, E2F8, KLHL27, GDAP2, RIF1, HIPK1,
FAM111B, COIL, NEIL3, DHX8, ZNF100, WDR7, CMTM6, CENPL, ABHD18, UBA6, PHIP, ZNF79, CBL, TMEM41B, CDCA2, KIF23, FNIP1, FAM169A, SUMO4, STYX, COMMD3-BMI1, POLR3C, ZGRF1, ASXL2, RP11-169L17.3,
ZNF281, DCLRE1C, GAPVD1, MCM9, AGO3, VTI1A, UTY, C4orf46, ERCC6L, HELZ, CBX5, EIF4EP2, PIAS1, PLK4, SCLT1, ZNF148, TAOK3, MIS18BP1, SIKE1, NEK2, G2E3, CPSF2, KIF2A, ASB7, ZNF808,
FANCM, ZNF551, CEP135, SLX4IP, CNOT1, RAB8B, MMS22L, RAD18, C1GALT1, TRAPPC11, RP11-153M7.3, CCP110, LIG3, KIF20B, CRLF3, KIF15, COMMD2, HPS3, ARL6IP6, DUSP18, WDR76, ZNF805, PRKDC, ASPM, RNF4,
SLC30A6, ZNF43, DCPH1, HCFC1, EMSY, RPS6KA5, DTL, ZNF776, ASB8, FANCI, MGA, EYS, SLC38A1, RACGAP1, CASP3, MSH3, ZWILCH, ESCO2, CKAP2, CTD-3214H19.4, E2F2, APAF1, H4C3, ST8SIA4, H1-4,
NFYA, NUSAP1, RC3H1, BUB1, RFX7, CEP57, MTBP, RP1L1, POLR2D, ARHGAP11A, CNEP1R1, DCAF1, CENPC, CEP20, SPC25, CASP2, CTD-3006G17.2, SKA3, ZNF726, FIRRM, RFC1, NPAP1, DCP2, KLHL28, CENPI,
RBM12, ARHGAP19, PALB2, TYW5, ARID4B, TRIM59, KIF11, RP11-449H3.3, MED13, TDP1, ZNF8, ZNF518B, ZC3HAV1, FBXO38, KDM5B, ZNF620, NSUN3, CDK6, VRK1, SLFN12, RTTN, KIF24, ZNF134, ZNF407, NCBP1,
SRFBP1, BCOR, RP11-288H12.3, ZSCAN12, KLHL7, VIRMA, PRORP, CRKL, ALMS1, INIP, COG5, UTP23, DEPDC1B, ZNF430, FOXN2, DPF2, PDE12, PAK2, SGO2, RP11-424C20.2, SRBD1, XIAP, PHF3, REV3L, ZFR,
RNASEH2A, AP4S1, CSPP1, ZNF292, GPATCH2, INTS7, CCNB2, VPS13B, BCAS3, TMX1, HASPIN, AP3B1, ZNF184, CEP152, VCPIP1, NEK4, TADA2A, MCPH1, DLGAP5, TOPBP1, KMT2C, LRRC57, SMC2, CRACR2A, ORC1,
NUP153, CHEK1, ACTR8, ASH2L, GLIPR1L2, TTK, CTC-287O8.1, ZNF850, SF3B3, EXOC2, TCEANC2, CTDSPL2, RP11-244H3.4, ZNF568, ZNF234, TAF2, AL049794.1, ZNF708, THAP6, DCK, DOCK2, SIN3A, LNPK, RSBN1, FYTTD1

Transcription factor: LIN54 (lin-54 DREAM MuvB core complex component)
